Relations of Homo sapiens ATP9A in curated interaction databases, through Pathway Commons

ATP9A interacts with ABCC3 (BioGRID) [PMID 26344197]; ACADM (BioGRID) [PMID 26344197]; ACKR2 (BioGRID) [PMID 33961781]; ATN1 (HPRD) [PMID 16713569]; ATP13A3 (BioGRID) [PMID 33961781]; ATP2A1 (BioGRID) [PMID 33961781]; ATP2B2 (IntAct/BioGRID) [PMID 28514442]; ATP2B4 (BioGRID) [PMID 26344197]; ATP9B (BioGRID) [PMID 33961781]; B4GAT1 (IntAct/BioGRID) [PMID 28514442, 33961781]; C3AR1 (IntAct/BioGRID) [PMID 28514442, 33961781]; CCR6 (BioGRID) [PMID 33961781]; CHCHD2 (BioGRID) [PMID 33961781]; CHRM5 (IntAct/BioGRID) [PMID 28298427]; CLPP (BioGRID) [PMID 32628020]; CMKLR1 (BioGRID) [PMID 33961781]; COMMD8 (IntAct/BioGRID) [PMID 28514442, 33961781]; COPS6 (IntAct/BioGRID) [PMID 21145461]; COX6B1 (BioGRID) [PMID 33961781]; CRELD1 (BioGRID) [PMID 33961781]; CTR9 (IntAct/BioGRID) [PMID 26496610]; DGCR2 (BioGRID) [PMID 33961781]; ESR1 (IntAct/BioGRID) [PMID 21182205, 31527615]; ESR2 (BioGRID) [PMID 29509190]; FHIP1A (IntAct/BioGRID) [PMID 34882091].
ATP9A interacts with FHIP1B (IntAct/BioGRID) [PMID 34882091]; FPR2 (IntAct/BioGRID) [PMID 28514442, 33961781]; GPR35 (BioGRID) [PMID 33961781]; IFT57 (IntAct/BioGRID) [PMID 26186194, 28514442, 33961781]; IPPK (IntAct/BioGRID) [PMID 28514442, 33961781]; KCNA2 (BioGRID) [PMID 33961781]; KCNJ2 (IntAct) [PMID 32541000]; KLHL42 (BioGRID) [PMID 33961781]; LAMTOR1 (BioGRID) [PMID 34079125]; LMBR1L (BioGRID) [PMID 31073040]; LMTK2 (BioGRID) [PMID 33961781]; LPAR1 (IntAct/BioGRID) [PMID 26186194, 28514442]; LPAR2 (BioGRID) [PMID 33961781]; LRRC55 (BioGRID) [PMID 33961781]; NES (IntAct/BioGRID) [PMID 26496610]; NIPAL1 (BioGRID) [PMID 33961781]; P2RY2 (BioGRID) [PMID 33961781]; PBXIP1 (BioGRID) [PMID 33961781]; PLEKHA4 (BioGRID) [PMID 31091453]; PLK4 (IntAct/BioGRID) [PMID 26496610]; PSEN1 (IntAct) [PMID 25893612]; RAB11A (BioGRID) [PMID 34079125]; RAB3B (BioGRID) [PMID 34079125]; RAB4A (BioGRID) [PMID 34079125]; RAB7A (BioGRID) [PMID 34432599].
ATP9A interacts with RAB9A (BioGRID) [PMID 34079125]; RANBP6 (IntAct/BioGRID) [PMID 28514442, 33961781]; RELL2 (BioGRID) [PMID 33961781]; RETREG3 (IntAct/BioGRID) [PMID 26186194, 28514442, 33961781]; RIC3 (IntAct/BioGRID) [PMID 26186194, 28514442, 33961781]; SCN3B (IntAct/BioGRID) [PMID 28514442, 33961781]; SH3GLB1 (BioGRID) [PMID 33961781]; SIGMAR1 (HPRD) [PMID 16189514]; SLC15A1 (IntAct/BioGRID) [PMID 28514442]; SLC1A5 (IntAct/BioGRID) [PMID 28514442, 33961781]; SLC22A9 (IntAct/BioGRID) [PMID 28514442, 33961781]; SLC39A4 (IntAct/BioGRID) [PMID 26186194, 28514442, 33961781]; SPPL2B (IntAct/BioGRID) [PMID 28514442, 33961781]; STARD3NL (BioGRID) [PMID 33961781]; STX12 (BioGRID) [PMID 35271311]; STX7 (BioGRID) [PMID 34079125]; SYP (IntAct/BioGRID) [PMID 28514442, 33961781]; TGOLN2 (BioGRID) [PMID 35696571]; TMED2 (IntAct/BioGRID) [PMID 28514442, 33961781]; TMED7 (BioGRID) [PMID 33961781]; TMEM74 (BioGRID) [PMID 33961781]; TRIM67 (BioGRID) [PMID 36215168]; TSPAN10 (BioGRID) [PMID 33961781]; TSPAN15 (BioGRID) [PMID 33961781]; VAMP3 (BioGRID) [PMID 35271311].
ATP9A interacts with VIRMA (BioGRID) [PMID 29507755]; VPS16 (IntAct/BioGRID) [PMID 26496610]; YIPF3 (IntAct/BioGRID) [PMID 28514442, 33961781]; ZNF644 (IntAct/BioGRID) [PMID 26496610].